Gene set: noggin
Organism: Homo sapiens
Source: Harmonizome dataset GeneRIF Biological Term Annotations
Set type: biological term
Association: gene-biological term associations from literature-supported statements describing functions of genes
Measurement: association by literature curation

Genes (13):
- BMP2 (bone morphogenetic protein 2)
- BMP4 (bone morphogenetic protein 4)
- BMP6 (bone morphogenetic protein 6)
- BMP7 (bone morphogenetic protein 7)
- CHRD (chordin)
- CTNNB1 (catenin beta 1)
- FGF2 (fibroblast growth factor 2)
- FGF9 (fibroblast growth factor 9)
- FST (follistatin)
- GDF5 (growth differentiation factor 5)
- GREM1 (gremlin 1, DAN family BMP antagonist)
- NOG (noggin)
- SOST (sclerostin)
